Organism: Homo sapiens
Source: miEAA, NPInter mature

microRNAs (66):
hsa-miR-362-3p hsa-miR-96-3p hsa-miR-520g-3p hsa-miR-569 hsa-miR-3123 hsa-miR-380-3p hsa-miR-377-3p hsa-miR-600 hsa-miR-561-3p hsa-miR-548a-5p hsa-miR-16-2-3p hsa-miR-548b-3p hsa-miR-223-3p hsa-miR-29a-3p hsa-miR-200b-3p hsa-miR-105-3p hsa-miR-299-3p hsa-miR-2115-3p hsa-miR-548c-3p hsa-miR-429 hsa-miR-374b-3p hsa-miR-4276 hsa-miR-548n hsa-miR-411-3p hsa-miR-582-3p
hsa-miR-591 hsa-miR-421 hsa-miR-30c-1-3p hsa-miR-342-3p hsa-miR-27b-3p hsa-miR-30e-3p hsa-miR-30a-3p hsa-miR-374a-3p hsa-miR-2116-3p hsa-miR-409-3p hsa-miR-556-3p hsa-miR-195-3p hsa-miR-544a hsa-miR-2054 hsa-miR-335-3p hsa-miR-548j-5p hsa-miR-379-3p hsa-miR-576-3p hsa-miR-466 hsa-miR-32-3p hsa-miR-607 hsa-miR-1305 hsa-miR-30d-3p hsa-miR-302a-3p hsa-miR-603
hsa-miR-548i hsa-miR-548d-3p hsa-miR-200c-3p hsa-miR-30b-3p hsa-miR-548h-5p hsa-miR-3171 hsa-miR-3121-3p hsa-miR-144-3p hsa-miR-329-3p hsa-miR-3145-3p hsa-miR-205-3p hsa-miR-146a-3p hsa-miR-552-3p hsa-miR-520h hsa-miR-3190-5p hsa-miR-369-3p

microRNA set: BCKDHB
